Organism: Xenopus laevis
Source: Gene Ontology annotations
Aspect: biological process
Evidence codes: IEA electronic annotation

Genes annotated directly (2):
- ripk2.L (receptor interacting serine/threonine kinase 2 L homeolog): acts upstream of or within, IEA
- ripk2.S (receptor interacting serine/threonine kinase 2 S homeolog): acts upstream of or within, IEA

GO term: nucleotide-binding oligomerization domain containing 1 signaling pathway
The series of molecular signals initiated by the binding of a ligand (such as a bacterial peptidoglycan) to a cytoplasmic nucleotide-binding oligomerization domain containing 1 (NOD1) protein receptor, and ending with regulation of a downstream cellular process.
Identifier: GO:0070427
Synonyms: NOD1 signaling pathway; nucleotide-binding oligomerization domain containing 1 signalling pathway
Parent terms: is a nucleotide-binding domain, leucine rich repeat containing receptor signaling pathway
